# cellular response to ammonium ion

Organism: Homo sapiens
Source: miEAA, miRPathDB GO Biological process mature

microRNAs (2):
- hsa-miR-138-5p
- hsa-miR-6731-3p
